Gene list: chorio-allantoic fusion
Species: Homo sapiens
Database: Harmonizome dataset GO Biological Process Annotations 2015
Description: The cell-cell adhesion process in which the cells of the chorion fuse to the cells of the allantois. (Gene Ontology, GO_0060710)
Link: http://amigo.geneontology.org/amigo/term/GO:0060710
Set type: biological process

Genes (7):
CCN1, ERF, ITGA4, LEF1, VCAM1, WNT7B, ZFP36L1
